GO term: inositol biosynthetic process
Species: Aspergillus nidulans FGSC A4
Database: Gene Ontology annotations
Description: The chemical reactions and pathways resulting in the formation of inositol, 1,2,3,4,5,6-cyclohexanehexol, a growth factor for animals and microorganisms.
Identifier: GO:0006021
Synonyms: inositol anabolism; inositol biosynthesis; inositol formation; inositol synthesis; vitamin Bh biosynthesis; vitamin Bh biosynthetic process
Parent terms: is a inositol metabolic process; is a polyol biosynthetic process
Aspect: biological process
Evidence codes: IBA biological aspect of ancestor; IEA electronic annotation

Genes annotated directly (1):
- ANIA_07625 (inositol-3-phosphate synthase INO1): involved in, IBA; IEA
